TG(22:2(13Z,16Z)/22:4(7Z,10Z,13Z,16Z)/22:2(13Z,16Z))
Homo sapiens, Harmonizome dataset HMDB Metabolites of Enzymes

Link: http://www.hmdb.ca/metabolites/HMDB54551
Set type: metabolite
Association: protein-metabolite associations by manual literature curation
Measurement: association by literature curation

Genes (34):
- APOA4 (apolipoprotein A4)
- LPL (lipoprotein lipase)
- MGLL (monoglyceride lipase)
- CD36 (CD36 molecule (CD36 blood group))
- SLC27A1 (solute carrier family 27 member 1)
- LIPE (lipase E, hormone sensitive type)
- MOGAT2 (monoacylglycerol O-acyltransferase 2)
- PNLIPRP2 (pancreatic lipase related protein 2 (gene/pseudogene))
- DGAT1 (diacylglycerol O-acyltransferase 1)
- CETP (cholesteryl ester transfer protein)
- MTTP (microsomal triglyceride transfer protein)
- LIPC (lipase C, hepatic type)
- CEL (carboxyl ester lipase)
- CPT1A (carnitine palmitoyltransferase 1A)
- CPT2 (carnitine palmitoyltransferase 2)
- LIPA (lipase A, lysosomal acid type)
- APOC3 (apolipoprotein C3)
- LIPG (lipase G, endothelial type)
- PNLIP (pancreatic lipase)
- PNPLA3 (patatin like domain 3, 1-acylglycerol-3-phosphate O-acyltransferase)
- APOA1 (apolipoprotein A1)
- CPT1B (carnitine palmitoyltransferase 1B)
- P4HB (prolyl 4-hydroxylase subunit beta)
- APOB (apolipoprotein B)
- PNPLA4 (patatin like domain 4, phospholipase and triacylglycerol lipase)
- DGAT2 (diacylglycerol O-acyltransferase 2)
- MOGAT1 (monoacylglycerol O-acyltransferase 1)
- PLB1 (phospholipase B1)
- APOA5 (apolipoprotein A5)
- MOGAT3 (monoacylglycerol O-acyltransferase 3)
- APOE (apolipoprotein E)
- CES1 (carboxylesterase 1)
- PNLIPRP1 (pancreatic lipase related protein 1)
- LIPF (lipase F, gastric type)
